Organism: Macaca mulatta
Source: Gene Ontology annotations
Aspect: biological process
Evidence codes: IEA electronic annotation

Genes annotated directly (1):
- GPLD1 (glycosylphosphatidylinositol specific phospholipase D1): involved in, IEA

GO term: cellular response to triglyceride
Any process that results in a change in state or activity of a cell (in terms of movement, secretion, enzyme production, gene expression, etc.) as a result of a triglyceride stimulus.
Identifier: GO:0071401
Synonyms: cellular response to triacylglyceride; cellular response to triacylglycerol
Parent terms: is a response to triglyceride; is a cellular response to lipid; is a cellular response to oxygen-containing compound
